Phenotype: increased UDP-N-acetylglucosamine-dolichyl-phosphate N-acetylglucosaminephosphotransferase activity
Species: Schizosaccharomyces pombe
Database: PomBase single-locus phenotype annotations
Description: A molecular function phenotype in which the observed rate of UDP-N-acetylglucosamine-dolichyl-phosphate N-acetylglucosaminephosphotransferase activity is increased.
Identifier: FYPO:0003148
Parent terms: is a increased catalytic activity; is a abnormal UDP-N-acetylglucosamine-dolichyl-phosphate N-acetylglucosaminephosphotransferase activity

Genes whose perturbation gives this phenotype (1):
- gpt2 (UDP-N-acetylglucosamine--dolichyl-phosphate N-acetylglucosaminephosphotransferase): alg7+ (wild_type, Overexpression, Enzyme assay data) PMID:9455919
